# PMC3197176-pone.0025684.s004.xls-Targeted Down 78-Figure Annotation

Organism: Homo sapiens
Source: Enrichr library Rummagene signatures
Set type: gene sets mined from supplementary tables of open-access papers
Resource: https://rummagene.com/

Labelled down (75):
ABCA2, ACOT7, ADAM12, ADTRP, AGFG2, APMAP, ASB2, ATP2B4, BSPRY, BUB1B, CCDC167, CCNB2, CCNE1, CDC20, CDCA5, CDT1, CENPM, CENPN, CEP55, CES1, CES1P1, CHEK1, COL15A1, COMTD1, COPZ1,
CR1, CR1L, ELAPOR1, GALE, GGT1, GGT2P, GGT3P, GGTLC1, GGTLC2, GGTLC3, GLUD1, GLUD2, GPR157, GPR68, HNRNPLL, HOPX, JAZF1, KIF24, MAP7, MKI67, NCR3, NSD2, NUSAP1, OSBPL7, PCLAF,
PHF19, PPP1R14B, PTTG1, PTTG2, PTTG3P, RAD54L, RRM2, RTN4, SERP2, SHCBP1, SIK3, SPINK2, TBC1D10A, TM7SF3, TMEM254, TNFSF15, TOP2A, TRIM50, TXNDC5, UBE2C, UHRF1, VIPR1, YPEL1, ZBTB32, ZWINT

Study: PMC3197176
